centronuclear myopathy 5
Homo sapiens, Rat Genome Database disease ontology annotations

An autosomal recessive centronuclear myopathy characterized by severe neonatal hypotonia, respiratory insufficiency, and difficulty feeding that has material basis in homozygous or compound heterozygous mutation in SPEG on 2q35.

Identifier: DOID:0111222
Synonyms: CNM5; SPEG-RELATED CONDITION; SPEG-RELATED CONGENITAL MYOPATHY; SPEG-RELATED DISORDERS
Parent terms: is a autosomal recessive centronuclear myopathy
Evidence codes: IAGP association of genotype and phenotype

Genes annotated directly (2):
- CYP1B1 (cytochrome P450 family 1 subfamily B member 1): IAGP from ClinVar PMID:10655546
- SPEG (striated muscle enriched protein kinase): IAGP from ClinVar; IAGP from OMIM; IAGP from ClinVar PMID:16199547; 3 more
